Gene-disease associations from all sources, text mining included, DisGeNET
Organism: Homo sapiens

MENTAL RETARDATION, AUTOSOMAL DOMINANT 11: EPB41L1
MENTAL RETARDATION, AUTOSOMAL DOMINANT 13: DYNC1H1
MENTAL RETARDATION, AUTOSOMAL DOMINANT 14: ARID1A
MENTAL RETARDATION, AUTOSOMAL DOMINANT 15: SMARCB1
MENTAL RETARDATION, AUTOSOMAL DOMINANT 17: PACS1
MENTAL RETARDATION, AUTOSOMAL DOMINANT 18: GATAD2B
MENTAL RETARDATION, AUTOSOMAL DOMINANT 19: CTNNB1
MENTAL RETARDATION, AUTOSOMAL DOMINANT 20: MEF2C
MENTAL RETARDATION, AUTOSOMAL DOMINANT 21: CTCF
MENTAL RETARDATION, AUTOSOMAL DOMINANT 22: ZBTB18
MENTAL RETARDATION, AUTOSOMAL DOMINANT 23: SETD5
MENTAL RETARDATION, AUTOSOMAL DOMINANT 24: DEAF1
MENTAL RETARDATION, AUTOSOMAL DOMINANT 26: AUTS2, KMT2D
MENTAL RETARDATION, AUTOSOMAL DOMINANT 27: SOX11
MENTAL RETARDATION, AUTOSOMAL DOMINANT 29: SETBP1
MENTAL RETARDATION, AUTOSOMAL DOMINANT 30: ZMYND11
MENTAL RETARDATION, AUTOSOMAL DOMINANT 31: PURA
MENTAL RETARDATION, AUTOSOMAL DOMINANT 32: KAT6A
MENTAL RETARDATION, AUTOSOMAL DOMINANT 33: DPP6
MENTAL RETARDATION, AUTOSOMAL DOMINANT 34: CERT1
MENTAL RETARDATION, AUTOSOMAL DOMINANT 35: PPP2R5D
MENTAL RETARDATION, AUTOSOMAL DOMINANT 36: PPP2R1A
MENTAL RETARDATION, AUTOSOMAL DOMINANT 38: EEF1A2
MENTAL RETARDATION, AUTOSOMAL DOMINANT 39: MYT1L
MENTAL RETARDATION, AUTOSOMAL DOMINANT 41: TBL1XR1
MENTAL RETARDATION, AUTOSOMAL DOMINANT 42: GNB1
MENTAL RETARDATION, AUTOSOMAL DOMINANT 43: HIVEP2
MENTAL RETARDATION, AUTOSOMAL DOMINANT 44: TRIO
MENTAL RETARDATION, AUTOSOMAL DOMINANT 45: CIC
MENTAL RETARDATION, AUTOSOMAL DOMINANT 46: KCNQ5
MENTAL RETARDATION, AUTOSOMAL DOMINANT 47: STAG1
MENTAL RETARDATION, AUTOSOMAL DOMINANT 48: RAC1
MENTAL RETARDATION, AUTOSOMAL DOMINANT 49: TRIP12
MENTAL RETARDATION, AUTOSOMAL DOMINANT 50: NAA15
MENTAL RETARDATION, AUTOSOMAL DOMINANT 51: KMT5B
MENTAL RETARDATION, AUTOSOMAL DOMINANT 52: ASH1L
MENTAL RETARDATION, AUTOSOMAL DOMINANT 53: CAMK2A
MENTAL RETARDATION, AUTOSOMAL DOMINANT 54: CAMK2B
MENTAL RETARDATION, AUTOSOMAL DOMINANT 55, WITH SEIZURES: NUS1
MENTAL RETARDATION, AUTOSOMAL DOMINANT 56: CLTC, PTRH2
